GO term: regulation of response to osmotic stress
Species: Mus musculus
Database: Gene Ontology annotations
Description: Any process that modulates the rate or extent of the response to osmotic stress.
Identifier: GO:0047484
Parent terms: is a regulation of response to stress
Regulates: regulates response to osmotic stress
Child terms with annotated genes: regulation of cellular response to osmotic stress (12); regulation of response to salt stress (4)
Aspect: biological process
Evidence codes: IBA biological aspect of ancestor; IEA electronic annotation; IMP mutant phenotype; ISO sequence orthology

Genes annotated directly (4):
- Gypa (glycophorin A): acts upstream of or within, IMP (regulates response to osmotic stress) PMID:12940824
- Mlc1 (megalencephalic leukoencephalopathy with subcortical cysts 1 homolog (human)): involved in, IBA; IEA; ISO
- Ryr1 (ryanodine receptor 1, skeletal muscle): involved in, ISO
- Trpv4 (transient receptor potential cation channel, subfamily V, member 4): acts upstream of or within, IMP PMID:12777254

Further genes annotated to more specific terms (12):
- Tifab (TRAF-interacting protein with forkhead-associated domain, family member B)
- Usp15 (ubiquitin specific peptidase 15)
- Ybx3 (Y box protein 3)
- Micu1 (mitochondrial calcium uptake 1)
- Bdkrb2 (bradykinin receptor, beta 2)
- Bad (BCL2-associated agonist of cell death)
- Slc25a23 (solute carrier family 25 (mitochondrial carrier; phosphate carrier), member 23)
- Letm1 (leucine zipper-EF-hand containing transmembrane protein 1)
- Ptgs2 (prostaglandin-endoperoxide synthase 2)
- Efhd1 (EF hand domain containing 1)
- Epo (erythropoietin)
- Cln3 (CLN3 lysosomal/endosomal transmembrane protein, battenin)
